microRNA set: Highly expressed in Endothelial cell capillary
Species: Mus musculus
Database: miEAA, Cellular miRNAome Highly expressed mature

microRNAs (14):
- mmu-let-7c-5p
- mmu-let-7f-5p
- mmu-miR-100-5p
- mmu-miR-10a-5p
- mmu-miR-10b-5p
- mmu-miR-126a-5p
- mmu-miR-181a-5p
- mmu-miR-21a-5p
- mmu-miR-22-3p
- mmu-miR-26a-5p
- mmu-miR-27a-3p
- mmu-miR-30a-5p
- mmu-miR-92a-3p
- mmu-miR-99b-5p
